GO term: magnesium ion transmembrane transporter activity
Species: Danio rerio
Database: Gene Ontology annotations
Description: Enables the transfer of magnesium (Mg) ions from one side of a membrane to the other.
Identifier: GO:0015095
Parent terms: is a metal ion transmembrane transporter activity
Child terms with annotated genes: magnesium:sodium antiporter activity (1)
Aspect: molecular function
Evidence codes: IBA biological aspect of ancestor; IEA electronic annotation; ISS sequence or structural similarity

Genes annotated directly (6):
- cnnm2b (cyclin and CBS domain divalent metal cation transport mediator 2b): enables, IBA
- cnnm4b (cyclin and CBS domain divalent metal cation transport mediator 4b): enables, IBA
- mmgt1 (membrane magnesium transporter 1): enables, ISS
- nipa2 (NIPA magnesium transporter 2): enables, IEA
- nipal3 (NIPA like domain containing 3): enables, IEA
- nipal4 (NIPA like domain containing 4): enables, IEA

Further genes annotated to more specific terms (1):
slc41a1
